GO term: proteasome core complex, beta-subunit complex
Species: Gallus gallus
Database: Gene Ontology annotations
Description: The proteasome core subcomplex that constitutes the two inner rings of the proteasome core complex. An example of this component is found in Mus musculus.
Identifier: GO:0019774
Parent terms: is a protein-containing complex; part of intracellular anatomical structure; part of proteasome core complex
Aspect: cellular component
Evidence codes: IBA biological aspect of ancestor; IEA electronic annotation; ISS sequence or structural similarity

Genes annotated directly (3):
- PSMB4 (proteasome subunit beta 4): part of, IBA; IEA
- PSMB5 (proteasome subunit beta 5): part of, ISS; IBA
- PSMB3 (proteasome 20S subunit beta 3): part of, IEA
